Organism: Homo sapiens
Source: Harmonizome dataset DISEASES Text-mining Gene-Disease Association Evidence Scores
Set type: disease
Association: gene-disease associations from automated text-mining of biomedical literature
Measurement: association by text-mining

Genes (302):
CA8, ITPKC, CRP, CD4, CD79A, TNF, S100A12, PTCRA, ITGAE, ALB, CD68, HSF4, FOXP3, IL6, FCGR2A, MVK, PELI1, IL10, MPO, VWA7, CNPY4, HSPD1, BLK, LYZ, IL2RA,
MMP9, IL12RB1, S100A9, PRF1, MLN, CD209, SNX24, IL1B, IFNGR1, CCR7, CD86, SELE, ITGAM, CXCL10, CCL3L1, CD40, SMUG1, CX3CR1, CCL21, CLEC4C, PPP1R14C, GOT1, ICAM1, GOT2, CCL2,
MEFV, TRAFD1, EXOSC5, NAALADL2, CCR2, HAVCR1, CD19, CD8B, S100Z, CD69, TNFRSF1A, LNX1, CYBB, IL18, TLR2, IL1A, HLA-DOB, SULT4A1, CD180, IL1RN, IRAK4, FAM167A, SRCIN1, RAB4B, KCNN2,
BAG6, MMP3, PRTN3, CD8A, IL4, FCGR2B, AP4E1, EPSTI1, SELL, FSCN3, FAP, TLR4, CD22, FSCN1, TIMP1, SLC11A1, MYD88, FSCN2, ELANE, C1QB, AGER, CSMD3, IL2, ACE, PLEK2,
NCAM1, TIA1, CLNS1A, PCP2, TACC3, ITGAL, CMAHP, RPS8, CAMK2D, RETN, CASP3, CD5, RIN2, TNNI3, VCAM1, TBX21, CD80, BATF3, CLEC5A, SCD5, LAMP3, CD1C, CD163, CDK5RAP3, CCL22,
CD83, CD47, SELENOI, HP, CTLA4, HPR, HLA-DRB3, IL21R, CCR5, GZMB, ABHD16A, F3, PLAT, GRIN3A, ELP2, TNFRSF1B, FTL, FTH1, VEGFD, NFAT5, CCL19, DERA, B3GAT1, S100A13, COPB2,
PTPRC, TCTA, ACKR3, ADM, CXCL9, LTBR, NLRP3, EHD1, CAT, FCRL4, SP140, CD177, TNFRSF8, NOD2, FCGR1A, IL17A, ERAP1, LY96, TSPO, HLA-C, TARP, FLNA, SUCLG2, CD40LG, SEMA6A,
IL12B, SPEG, CD84, MMP24, LCK, CD5L, FASLG, USP6, GPAT3, TFRC, PHYH, PMF1, F8, RDH11, CXCL13, BET1, GATA3, MIF, RAG1, MADCAM1, CYBA, ARSI, IFI44L, SIRPA, HLA-B,
LBP, CD276, FRG1, VIPR2, F2, TGFBR2, IFNE, TPTE, FEZF1, HNRNPL, VWF, DNASE1L3, PDLIM7, CLMP, FEZF2, MICA, S100A6, TOX, ITGA4, TNFSF13B, TGFB1, PRRC2A, FSTL1, CCL4, PGM1,
TLR9, KSR1, NOD1, GPANK1, HMOX1, IFITM3, GGT1, MMP12, MMP2, NCF2, CLEC3A, AMT, APOA1, CLEC2B, SEPTIN1, MSH5, TG, MN1, PLS3, BHLHE41, IFI27, MMP28, TAB1, CEACAM1, TPH2,
PIDD1, SERPINA3, ULBP1, CLEC10A, DOCK8, WEE1, IL18RAP, HRH2, FGG, UBE2K, TOB1, AIM2, SLC25A16, LUM, ERBB3, SUMF2, GUSB, IL5, STAT3, ALPG, ALPP, ALPL, GLB1, DPT, SERPING1,
BTK, LGALS3, ICAM3, OPCML, TNFRSF18, CSMD1, BTNL2, B2M, CD14, REV3L, LTA, MTSS1, ZFHX3, SELP, TIMP2, TLR5, NAAA, SNORA29, HSPA1L, CARD17P, LAT, NTM, MMP26, PDCD1LG2, SMAD3,
HMGB1, RETNLB

Set: lymphadenitis
